Eepd1
Mus musculus, miEAA, NPInter mature

microRNAs (5):
- mmu-miR-1928
- mmu-miR-221-3p
- mmu-miR-222-3p
- mmu-miR-3472
- mmu-miR-702-3p
